Curated Gene Ontology annotations of one organism
Evidence codes: EXP inferred from experiment; IDA direct assay; ISS sequence or structural similarity

D-alanine:2-oxoglutarate transaminase activity (molecular function, GO:0047810)
- dat (D-alanine aminotransferase): enables, ISS

alpha-amylase activity (molecular function, GO:0004556)
- amyS (Alpha-amylase): enables, IDA PMID:2540150; enables, EXP PMID:12915728; enables, EXP PMID:11997021

glycine oxidase activity (molecular function, GO:0043799)
- thiO (Glycine oxidase): enables, EXP PMID:26920475; enables, ISS

pyridoxal phosphate binding (molecular function, GO:0030170)
- dat: enables, ISS

serine-type endopeptidase activity (molecular function, GO:0004252)
- subC (Subtilisin Carlsberg): enables, EXP PMID:11109488

extracellular region (cellular component, GO:0005576)
- amyS: located in, EXP PMID:14632998
- subC: located in, EXP PMID:11109488
- lchA1 (Lantibiotic lichenicidin VK21 A1): located in, IDA PMID:20578714
- B3EWP7 (Bacteriocin licheniocin 50.2): located in, EXP PMID:24238327
- lchA2 (Lantibiotic lichenicidin VK21 A2): located in, IDA PMID:20578714

plasma membrane (cellular component, GO:0005886)
- blaR1 (Regulatory protein BlaR1): located in, EXP PMID:9076730

D-amino acid catabolic process (biological process, GO:0019478)
- dat: involved in, ISS

defense response to Gram-positive bacterium (biological process, GO:0050830)
- lchA1: involved in, IDA PMID:20578714
- lchA2: involved in, IDA PMID:20578714

obsolete D-amino acid biosynthetic process (biological process, GO:0046437)
- dat: involved in, ISS

Organism: Bacillus licheniformis
